# purine ribonucleotide binding

Organism: Macaca mulatta
Source: Gene Ontology annotations
Aspect: molecular function
Further genes annotated only to more specific terms: 1563
Evidence codes: IEA electronic annotation

Binding to a purine ribonucleotide, any compound consisting of a purine ribonucleoside that is esterified with (ortho)phosphate or an oligophosphate at any hydroxyl group on the ribose moiety.

Genes annotated directly (1):
- UCP1 (uncoupling protein 1): enables, IEA

Identifier: GO:0032555
Parent terms: is a purine nucleotide binding; is a ribonucleotide binding
Child terms with annotated genes: adenyl ribonucleotide binding (1235); guanyl ribonucleotide binding (346)
